Phenotype: metathoracic femur
Species: Drosophila melanogaster
Database: FlyBase phenotype annotations (phenotypic class, or the anatomical structure affected)
Description: Segment of the metathoracic leg. Proximally, it articulates with the trochanter and distally with the tibia. In the posterior compartment, it has a region without any bristles or hairs (zone of no bristles, ZNB).
Identifier: FBbt:00004711
Synonyms: T3 femur
Parent terms: is a femur; part of metathoracic leg
Child terms with annotated genes: metathoracic femoral bract (2); metathoracic femoral chordotonal organ (2)

Genes whose perturbation gives this phenotype (12):
- Antp (Antennapedia): Antp<Ns-rvC3> (somatic clone) PMID:11520984
- crol (crooked legs): crol<04418> PMID:9521911
- dac (dachshund): dac<3> PMID:7821215; dac<1> PMID:7821215
- HnRNP-K (Heterogeneous nuclear ribonucleoprotein K): HnRNP-K<k08305> PMID:11102372
- kis (kismet): kis<1> (somatic clone) PMID:10021337; kis<S> (somatic clone) PMID:10021337
- l(2)k10209 (lethal (2) k10209): l(2)k10209<k10209> PMID:11102372
- Mhc (Myosin heavy chain): Mhc<278A>
- Pcl (Polycomblike): Pcl<1> PMID:6813190; Pcl<3> PMID:6813190
- pcm (pacman): pcm<5> (cold sensitive) PMID:18547166
- Ubx (Ultrabithorax): Ubx<1> (cell non-autonomous, somatic clone) PMID:12679108
- uex (unextended): uex<1>
- wg (wingless): wg<P> PMID:9338778; wg<l-16> PMID:9338778

Further genes annotated to more specific terms (4):
- ctp (cut up)
- DCTN1-p150 (Dynactin 1, p150 subunit)
- Dll (Distal-less)
- dsh (dishevelled)
